Organism: Homo sapiens
Source: Gene Ontology annotations
Aspect: biological process
Evidence codes: IBA biological aspect of ancestor

Genes annotated directly (3):
- KIF4A (kinesin family member 4A): involved in, IBA
- KIF11 (kinesin family member 11): involved in, IBA
- KIF4B (kinesin family member 4B): involved in, IBA

Further genes annotated to more specific terms (9):
BIRC5, PRC1, MAP10, RACGAP1, AURKB, CDCA8, KIF23, AURKC, INCENP

GO term: spindle elongation
The cell cycle process in which the distance is lengthened between poles of the spindle.
Identifier: GO:0051231
Parent terms: is a microtubule-based process; is a cell cycle process; part of spindle organization; part of nuclear chromosome segregation
Child terms with annotated genes: mitotic spindle elongation (11)
